Organism: Homo sapiens
Source: Harmonizome dataset CTD Gene-Chemical Interactions
Set type: chemical
Association: gene-chemical associations by manual literature curation
Measurement: association by literature curation

Genes (8):
CDKN2A, PCNA, SOD1, ALB, CDK4, RB1, CCND1, PTGS2

Set: terephthalic acid
A benzenedicarboxylic acid carrying carboxy groups at positions 1 and 4. One of three possible isomers of benzenedicarboxylic acid, the others being phthalic and isophthalic acids. (Chemical Entities of Biological Interest Ontology, CHEBI_15702)
Link: http://ctdbase.org/detail.go?type=chem&acc=C011363
